Cell type: M1 macrophage, Stomach
Species: Homo sapiens
Database: CellMarker 2.0
Cell Ontology: CL:0000863
Papers: Prognostic value of macrophage polarization markers in epithelial neoplasms and melanoma. A systematic review and meta-analysis. Modern pathology : an official journal of the United States and Canadian Academy 2020 (PMID 32291396)
Tissue: Stomach
Condition: normal

Marker genes (2):
- NOS2 (nitric oxide synthase 2): experiment (PMID 32291396)
- CD40 (CD40 molecule): experiment (PMID 32291396)
